Organism: Homo sapiens
Source: KEA3, Cheng.PPI library
Content: binding partners compiled by Cheng and colleagues

Interacting proteins (25):
AKAP9, ARFGAP1, BACE1, CCNA1, CDK5, CTNNB1, DVL1, DVL3, GJA1, HDAC1, HDAC7, JPT2, KDR, MCC, MDM2, PER1, PER2, PER3, PPP1R14A, PSEN2, PTPN14, SIRT1, SNAPIN, SNCA, TP53

Kinase: CSNK1D (casein kinase 1 delta)
